Organism: Drosophila melanogaster
Source: Gene Ontology annotations
Aspect: cellular component
Evidence codes: IBA biological aspect of ancestor; IDA direct assay; IEA electronic annotation; ISS sequence or structural similarity; NAS non-traceable author statement

Genes annotated directly (8):
- Exo70: part of, NAS PMID:10798391; NAS PMID:25453831; IEA; IBA
- Exo84: part of, NAS PMID:10798391; IDA PMID:15955846; NAS PMID:25453831; IEA; 2 more
- Sec10 (Secretory 10): part of, NAS PMID:10798391; IDA PMID:16224820; IDA PMID:17151602; NAS PMID:25453831; 1 more
- Sec15 (Secretory 15): part of, IDA PMID:16224820; IDA PMID:17151602; NAS PMID:25453831; IBA
- Sec3 (Secretory 3): part of, IDA PMID:15955846; NAS PMID:25453831; IEA; IBA
- Sec5 (Secretory 5): part of, NAS PMID:10798391; IDA PMID:15897260; IDA PMID:15955846; IDA PMID:16224820; 3 more
- Sec6 (Secretory 6): part of, NAS PMID:10798391; IDA PMID:15897260; IDA PMID:15955846; NAS PMID:25453831; 2 more
- Sec8 (Secretory 8): part of, NAS PMID:10798391; IDA PMID:15897260; IDA PMID:17151602; NAS PMID:25453831; 2 more

GO term: exocyst
A vesicle tethering complex peripherally associated with the plasma membrane that determines where vesicles dock and fuse. At least eight complex components are conserved between yeast and mammals.
Identifier: GO:0000145
Synonyms: exocyst complex; Sec6/8 complex
Parent terms: is a vesicle tethering complex; part of cell cortex
